# G protein-coupled opioid receptor signaling pathway

Organism: Xenopus tropicalis
Source: Gene Ontology annotations
Aspect: biological process
Evidence codes: IBA biological aspect of ancestor

A G protein-coupled receptor signaling pathway initiated by an opioid binding to its receptor on the surface of a target cell, and ending with the regulation of a downstream cellular process.

Genes annotated directly (3):
- oprd1 (opioid receptor delta 1): involved in, IBA
- oprk1 (opioid receptor kappa 1): involved in, IBA
- oprm1 (opioid receptor, mu 1): involved in, IBA

Identifier: GO:0038003
Synonyms: opioid receptor signalling pathway
Parent terms: is a G protein-coupled receptor signaling pathway
